Structure: head neuron
Species: Pristionchus pacificus
Database: WormBase anatomy annotations
Description: neuron with its cell body situated in the head, excluding the pharynx.
Identifier: WBbt:0006751
Parent terms: is a neuron; part of head
Child terms with annotated genes: ADFR (1); ADFL (1)

Genes expressed here (1):
- Ppa-egl-4: WBPaper00040360

Further genes annotated to more specific terms (1):
- Ppa-tph-1
